MP_ABNORMAL_CIRCADIAN_BEHAVIOR_PHASE
Mus musculus, MSigDB 2026.2.Mm, Mammalian Phenotype Ontology

anomaly in the phase relationship between a temporal synchronizing event (such as light cycle) and a behavioral phase reference point of an animal (such as activity onset)

Exact source: MP:0020473

Members (25):
- Clock (clock circadian regulator)
- Naglu (alpha-N-acetylglucosaminidase (Sanfilippo disease IIIB))
- Phlpp1 (PH domain and leucine rich repeat protein phosphatase 1)
- Per2 (period circadian clock 2)
- Rasd1 (RAS, dexamethasone-induced 1)
- Id2 (inhibitor of DNA binding 2)
- Fbxl3 (F-box and leucine-rich repeat protein 3)
- Ncam1 (neural cell adhesion molecule 1)
- Adcyap1 (adenylate cyclase activating polypeptide 1)
- Per1 (period circadian clock 1)
- Zfhx3 (zinc finger homeobox 3)
- Prokr2 (prokineticin receptor 2)
- Crx (cone-rod homeobox)
- Bhlhe41 (basic helix-loop-helix family, member e41)
- Opn4 (opsin 4 (melanopsin))
- Adcyap1r1 (adenylate cyclase activating polypeptide 1 receptor 1)
- Syt10 (synaptotagmin X)
- Ngb (neuroglobin)
- Mc4r (melanocortin 4 receptor)
- Creb1 (cAMP responsive element binding protein 1)
- Vip (vasoactive intestinal polypeptide)
- Bhlhe40 (basic helix-loop-helix family, member e40)
- Bmal1 (basic helix-loop-helix ARNT like 1)
- Usp2 (ubiquitin specific peptidase 2)
- Nr1d1 (nuclear receptor subfamily 1, group D, member 1)
